# Bowing of the vocal cords

Organism: Homo sapiens
Source: Human Phenotype Ontology gene annotations

Bowing (abnormal curvature) of the vocal folds.

Genes with this phenotype in their diseases (7):
- ABCD3 (ATP binding cassette subfamily D member 3): Oculopharyngodistal myopathy (ORPHA:98897, frequent)
- GIPC1 (GIPC PDZ domain containing family member 1): Oculopharyngodistal myopathy (ORPHA:98897, frequent)
- LRP12 (LDL receptor related protein 12): oculopharyngodistal myopathy 1 (OMIM:164310); Oculopharyngodistal myopathy (ORPHA:98897, frequent)
- MATR3 (matrin 3): amyotrophic lateral sclerosis type 21 (OMIM:606070); Vocal cord and pharyngeal distal myopathy (ORPHA:600, frequent)
- NOTCH2NLC (notch 2 N-terminal like C): Oculopharyngodistal myopathy (ORPHA:98897, frequent)
- NUTM2B-AS1 (NUTM2B antisense RNA 1): Oculopharyngodistal myopathy (ORPHA:98897, frequent)
- RILPL1 (Rab interacting lysosomal protein like 1): Oculopharyngodistal myopathy (ORPHA:98897, frequent)

Identifier: HP:0008756
Parent terms: is a Abnormal vocal cord morphology
